Organism: Bos taurus
Source: Gene Ontology annotations
Aspect: cellular component
Evidence codes: IBA biological aspect of ancestor; IEA electronic annotation; ISS sequence or structural similarity

Genes annotated directly (7):
- PPP1R15A: part of, IBA; IEA
- PPP1R15B: part of, IBA; IEA
- PPP1R3A: part of, IBA
- PPP1R3B: part of, IEA; IBA
- PPP1R3C: part of, IBA
- PPP1R3F: part of, IBA
- SHOC2 (SHOC2 leucine rich repeat scaffold protein): part of, ISS; IEA

Genes annotated directly: part of, IEA (4):
- HRAS (HRas proto-oncogene, GTPase)
- KRAS (KRAS proto-oncogene, GTPase)
- PPP1CA
- PPP1R3G

Further genes annotated to more specific terms (5):
- PPP1R10
- PPP1CC
- PPP1R12A
- TOX4 (TOX high mobility group box family member 4)
- PPP1CB

GO term: protein phosphatase type 1 complex
A protein complex that possesses magnesium-dependent protein serine/threonine phosphatase (AMD phosphatase) activity, and consists of a catalytic subunit and one or more regulatory subunits that dictates the phosphatase's substrate specificity, function, and activity.
Identifier: GO:0000164
Parent terms: is a protein serine/threonine phosphatase complex; part of cytoplasm
Child terms with annotated genes: PTW/PP1 phosphatase complex (6)
